Organism: Escherichia coli K-12
Source: Gene Ontology annotations
Aspect: biological process
Evidence codes: EXP inferred from experiment; IBA biological aspect of ancestor

Genes annotated directly (1):
- rnhB (RNase HII): acts upstream of or within, EXP PMID:23144626 | involved in, IBA

GO term: ribonucleotide excision repair
The pathway by which a ribonucleotide is removed from DNA and replaced by a deoxyribonucleotide. The ribonucleotide is incised by RNase H2, and further excised by an endonuclease. The resulting 1 nt gap is then repaired by DNA polymerase and DNA ligase.
Identifier: GO:1990516
Parent terms: is a mismatch repair involved in maintenance of fidelity involved in DNA-dependent DNA replication
